Gene set: protein polyubiquitination (GO:0000209)
Species: Drosophila melanogaster
Database: FlyEnrichr library GO Biological Process GeneRIF Predicted zscore
Set type: genes predicted for the term from their co-expression with genes already linked to it

Genes (38):
Lam, TBPH, Src42A, Cip4, ogre, nkd, Notum, CtBP, jub, Fak, Pabp2, emc, N, tara, trn, robo2, Fas3, Traf4, Magi, grn, Nrg, fz2, pod1, hh, skl,
Antp, drl, Tollo, kuz, Trl, noc, fz, kn, jing, sd, su(f), fj, Wnt5
